Gene list: rps24
Species: Homo sapiens
Database: Harmonizome dataset GeneRIF Biological Term Annotations
Description: ribosomal protein S24. Ribosomes, the organelles that catalyze protein synthesis, consist of a small 40S subunit and a large 60S subunit. Together these subunits are composed of 4 RNA species and approximately 80 structurally distinct proteins. This gene encodes a ribosomal protein that is a component of the 40S subunit. The protein belongs to the S24E family of ribosomal proteins. It is located in the cytoplasm. Multiple transcript variants encoding different isoforms have been found for this gene. As is typical for genes encoding ribosomal proteins, there are multiple processed pseudogenes of this gene dispersed through the genome. Mutations in this gene result in Diamond-Blackfan anemia. [provided by RefSeq, Nov 2008] (NCBI Entrez Gene Database, 6229)
Set type: biological term
Association: gene-biological term associations from literature-supported statements describing functions of genes
Measurement: association by literature curation

Genes (3):
RPS19, RPS24, RUNX2
